Organism: Homo sapiens
Source: Enrichr library BioPlex 2017
Set type: proteins that physically interact with the named protein or belong to its complex
Resource: http://bioplex.hms.harvard.edu/

Genes (13):
- TAFAZZIN (tafazzin, phospholipid-lysophospholipid transacylase)
- PTCH1 (patched 1)
- PLOD1 (procollagen-lysine,2-oxoglutarate 5-dioxygenase 1)
- SIAE (sialic acid acetylesterase)
- APP (amyloid beta precursor protein)
- CRP (C-reactive protein)
- C1QL4 (complement C1q like 4)
- COL8A2 (collagen type VIII alpha 2 chain)
- MMP9 (matrix metallopeptidase 9)
- DEFA1 (defensin alpha 1)
- C1QTNF9 (C1q and TNF related 9)
- MMP2 (matrix metallopeptidase 2)
- TRIM11 (tripartite motif containing 11)

Gene set: COL18A1
